chemical compound accumulation: decreased (intracellular glutathione)
Nakaseomyces glabratus CBS 138, Candida Genome Database phenotype annotations

Parent terms: is a chemical compound accumulation: decreased

Genes whose perturbation gives this phenotype (1):
- GSH2 (glutathione synthase): null, classical genetics PMID:23455613
